autosomal recessive nonsyndromic deafness 67
Homo sapiens, Alliance of Genome Resources disease annotations

An autosomal recessive nonsyndromic deafness that is characterized by prelingual onset with severe to profound, stable hearing loss and has material basis in mutation in the LHFPL5 gene on chromosome 6p21.

Identifier: DOID:0110518
Synonyms: autosomal recessive deafness 67; AUTOSOMAL RECESSIVE NONSYNDROMIC HEARING LOSS 67; DFNB67; LHFPL5-RELATED CONDITION
Parent terms: is a autosomal recessive nonsyndromic deafness
Evidence codes: IAGP association of genotype and phenotype; IEA electronic annotation

Associated genes (3):
- LHFPL5 (LHFPL tetraspan subfamily member 5): implicated via orthology, IEA based on Tmhs (Dme) | implicated, IAGP
- LHFPL3 (LHFPL tetraspan subfamily member 3): implicated via orthology, IEA based on Tmhs (Dme)
- LHFPL4 (LHFPL tetraspan subfamily member 4): implicated via orthology, IEA based on Tmhs (Dme)
